# negative regulation of cell communication by electrical coupling involved in cardiac conduction

Organism: Rattus norvegicus
Source: Gene Ontology annotations
Aspect: biological process
Evidence codes: ISO sequence orthology

Any process that stops, prevents or reduces the frequency, rate or extent of cell communication by electrical coupling involved in cardiac conduction.

Genes annotated directly (1):
- Gjd3 (gap junction protein, delta 3): involved in, ISO

Shown not to apply (1):
- Gjd3 : involved in, ISO

Identifier: GO:1901845
Synonyms: down regulation of cell communication by electrical coupling involved in cardiac conduction; down-regulation of cell communication by electrical coupling involved in cardiac conduction; downregulation of cell communication by electrical coupling involved in cardiac conduction
Parent terms: is a negative regulation of cell communication by electrical coupling; is a regulation of cell communication by electrical coupling involved in cardiac conduction
Regulates: negatively regulates cell communication by electrical coupling involved in cardiac conduction
